Organism: Homo sapiens
Source: MSigDB 2026.2.Hs, Human Phenotype Ontology

Members (20):
- CD247 (CD247 molecule)
- COL5A2 (collagen type V alpha 2 chain)
- GNAI3 (G protein subunit alpha i3)
- PTPN2 (protein tyrosine phosphatase non-receptor type 2)
- PIK3CA (phosphatidylinositol-4,5-bisphosphate 3-kinase catalytic subunit alpha)
- ANKRD55 (ankyrin repeat domain 55)
- SF3B4 (splicing factor 3b subunit 4)
- PTPN22 (protein tyrosine phosphatase non-receptor type 22)
- IL2RB (interleukin 2 receptor subunit beta)
- STAT4 (signal transducer and activator of transcription 4)
- PLCB4 (phospholipase C beta 4)
- EDN1 (endothelin 1)
- COL1A1 (collagen type I alpha 1 chain)
- ZMPSTE24 (zinc metallopeptidase STE24)
- COL3A1 (collagen type III alpha 1 chain)
- COL5A1 (collagen type V alpha 1 chain)
- LMNA (lamin A/C)
- LAMA2 (laminin subunit alpha 2)
- IL2RA (interleukin 2 receptor subunit alpha)
- VPS13A (vacuolar protein sorting 13 homolog A)

Gene set: HP_ABNORMALITY_OF_THE_TEMPOROMANDIBULAR_JOINT
Abnormality of the temporomandibular joint. An anomaly of the temporomandibular joint. [https://orcid.org/0000-0002-0736-9199]
Exact source: HP:0010754
